Organism: Homo sapiens
Source: ChEA3 tissue library, urinary
Content: genes co-expressed with the factor in samples of this tissue

Co-expressed genes (300):
ZNF66 ZNF652 GPATCH2 BROX SLX4IP USP31 TET3 TTC39C MTHFD2P1 ZNF551 GPR85 TIAL1 RPS3AP46 EFR3B SCUBE1 DCUN1D3 NSD3 HMGN1P14 RALGAPB GTF2I GPR35 ARID2 PAN3 RP11-43P5.1 ZNF688
SP1 RFX7 BAG4 RP11-350G24.2 ZNF440 FGF8 AGO4 ARFGEF3 RPGRIP1 PUM2 RNASEH2B MAML3 ZFP62 ARID1B ELAVL3 RREB1 PPM1N RP11-507K12.1 ZKSCAN1 ZNF439 ZMYM2 TBX3 PDGFA JMJD7-PLA2G4B NF1
SGPL1 KRTAP5-4 PSMD10P1 ZNF561 CELF4 UBN2 TRERF1 ATP9A LCOR GRHL2 BCDIN3D UBR5 POLR2J2 TANC2 BRAF KMT2C OPRK1 TRAK1 MYOG FAM76A DDI2 RP11-93O17.2 OGT NFYA ZNF333
IKZF2 SAMD12 GDPGP1 TP53BP1 ARHGAP32 KDM5B PCNX2 ARFGEF1 USP34 SPG11 RP11-123C21.2 ZNF266 ZNF638 TSHZ2 NIPBL BPTF CCSER1 SOS1 ZNF528 TNKS LRRC37A SDC3 TOX4 PSME4 CYCSP35
ABC7-42418200C9.1 SLC30A7 ZNF33A CELF5 MBTD1 CD47 CHD6 EP400 PBX1 ZNF587B ZNF160 SMG1 ZNF776 ZNF586 YLPM1 CDK13 ZNF700 ZNF436 ZNF552 PGAP1 ZC3H11A ZNF217 ZNF558 ZNF320 SERINC5
ZNF107 ZSCAN29 RP11-255H23.2 POU2F1 ZNF507 SPDYE16 ACOXL WDR74 ADAM10 SBNO1 RAB12 EXOC4 ZNF91 ATF7IP NCOA3 SLC25A48 SETD5 ZNF292 CRIPTOP5 USF3 LMO3 VPS13B UBTFL9 SPDYE8 CYP19A1
CDC42EP3P1 RP5-1049G16.4 ZNF682 OMG FER1L4 VPS13D ADRB1 KDM3B PIK3C2B MGA TNKS2 ELK4 SDR42E1 KRTAP5-7 GS1-165B14.2 INTS6 DGKH SCAF11 ZNF284 EMP2 ZFC3H1 TET2 NUFIP2 DHRS2 RP11-22B10.3
PPIP5K1 KMT2D INPP4A PURB TMEM168 NCOA2 CYP4F12 OGA ANKHD1 DR1 KARS1P1 FAM117B LYPD6 WNT3 TRIM38 ZNF655 CTNND1 ARID1A LRTM1 CMYA5 NFAT5 MSX1 SRCIN1 EP300 LATS1
RABGAP1L RP1-315G1.1 ZNF75BP ZNF808 ANKMY1 POGK BLTP1 TBR1 YRDCP1 STK32A ATP8B1 MARK3P1 SPRED2 ANKRD50 REL NPEPPS RP11-124L9.1 BRWD3 MRTFB BICRAL TNRC6B IPO5P1 NHLRC2 ZNF562 RAB11FIP1P1
RP1-37M3.8 ZNF321P AQR RC3H1 ARL4AP1 ZBED6 AC004386.4 BNIP3P42 ZXDC PBRM1 SHROOM2 OR5P2 MYCL TP63 TATDN2P2 HLA-DQA1 SLC35E2B ZNF846 ZNF354B RP11-274B21.1 AHR RP11-494M8.1 CTD-2062A1.2 AKAP11 SMG1P1
SENP2 SULT1A1 ZNF443 SPDYE3 RP11-420A21.1 ASH1L TLK1 SORL1 ZNF134 ZNF100 REV1 PTPRS CTD-2192J16.20 ZNF93 SIAE MMACHC PCF11 CCNT2 TMC7 KB-1562D12.3 INTS6L ST3GAL5 NCOA6 ZNF277 QSER1
RP11-556O9.4 DCLRE1C RNF111 SIDT1 ZNF43 PTK6 SLC38A2 SMAD6 LRBA MSI2 NDUFS5P1 ATAD2B TAF1D AFF4 IRS1 RBM12B RNF213 PTCH2 ZNF671 PPARG ACP6 WDR27 ZNF462 SRGAP2B RP11-823P9.3

Transcription factor: ADNP (activity dependent neuroprotector homeobox)
